# hypogonadotropic hypogonadism 6 with or without anosmia

Organism: Xenopus laevis
Source: Alliance of Genome Resources disease annotations
Evidence codes: IEA electronic annotation

A hypogonadotropic hypogonadism that is characterized by autosomal dominant inheritance and has material basis in heterozygous mutation in the FGF8 gene on chromosome 10q24, sometimes in association with mutation in another gene.

Associated genes (2):
- fgf8.L (fibroblast growth factor 8 L homeolog): implicated via orthology, IEA based on FGF8 (Hsa)
- fgf8.S (fibroblast growth factor 8 S homeolog): implicated via orthology, IEA based on FGF8 (Hsa)

Identifier: DOID:0090086
Synonyms: FGF8-RELATED CONDITION; HH6
Parent terms: is a autosomal dominant disease; is a hypogonadotropic hypogonadism
